Gene set: PC(dm16:0/dm18:1(11Z))
Species: Homo sapiens
Database: Harmonizome dataset HMDB Metabolites of Enzymes
Link: http://www.hmdb.ca/metabolites/HMDB11234
Set type: metabolite
Association: protein-metabolite associations by manual literature curation
Measurement: association by literature curation

Genes (44):
ATP10A, ATP10B, ATP10D, ATP11A, ATP11B, ATP11C, ATP8A1, ATP8A2, ATP8B1, ATP8B2, ATP8B3, ATP8B4, ATP9A, CEPT1, CHPT1, LCAT, LPCAT1, LPCAT2, LPCAT3, LRAT, PCTP, PLA2G10, PLA2G12A, PLA2G1B, PLA2G2A,
PLA2G2C, PLA2G2D, PLA2G2E, PLA2G2F, PLA2G3, PLA2G4A, PLA2G5, PLD1, PLD2, PLD3, PLD4, PLSCR1, PLSCR2, PLSCR3, PLSCR4, PLSCR5, PLTP, SGMS1, SGMS2
